# PMC3439334 F5

Organism: Homo sapiens
Source: Enrichr library PFOCR Pathways 2023
Set type: genes read from a pathway figure of a published paper
Resource: https://pfocr.wikipathways.org/

Genes (28):
- CAT (catalase)
- CDC42 (cell division cycle 42)
- CP (ceruloplasmin)
- GSK3B (glycogen synthase kinase 3 beta)
- HRAS (HRas proto-oncogene, GTPase)
- LIMK2 (LIM domain kinase 2)
- MAP3K7 (mitogen-activated protein kinase kinase kinase 7)
- MAPK1 (mitogen-activated protein kinase 1)
- MAPK3 (mitogen-activated protein kinase 3)
- MMP13 (matrix metallopeptidase 13)
- MMP7 (matrix metallopeptidase 7)
- MTOR (mechanistic target of rapamycin kinase)
- NLK (nemo like kinase)
- PAK1 (p21 (RAC1) activated kinase 1)
- PLAT (plasminogen activator, tissue type)
- PLAU (plasminogen activator, urokinase)
- PLAUR (plasminogen activator, urokinase receptor)
- PLG (plasminogen)
- RAC1 (Rac family small GTPase 1)
- ROCK2 (Rho associated coiled-coil containing protein kinase 2)
- SHE (Src homology 2 domain containing E)
- SMAD2 (SMAD family member 2)
- SMAD3 (SMAD family member 3)
- SRC (SRC proto-oncogene, non-receptor tyrosine kinase)
- TAB1 (TGF-beta activated kinase 1 (MAP3K7) binding protein 1)
- TGFB1 (transforming growth factor beta 1)
- VAV1 (vav guanine nucleotide exchange factor 1)
- VEGFA (vascular endothelial growth factor A)

Study: PMC3439334
